# ASAP complex

Organism: Bos taurus
Source: Gene Ontology annotations
Aspect: cellular component
Evidence codes: IBA biological aspect of ancestor; IEA electronic annotation; ISS sequence or structural similarity

A protein complex involved in regulation of mRNA processing and apoptosis. It binds to RNA in a sequence-independent manner and is recruited to the EJC prior to or during the splicing process. In humans the core proteins are RNPS1, SAP18 and ACIN1.

Genes annotated directly (4):
- LOC508834 (RNA-binding protein S1, serine-rich domain-like): part of, IBA
- RNPS1 (RNA binding protein with serine rich domain 1): part of, ISS; IBA
- A0A3Q1LTK1: part of, IBA
- SAP18 (Sin3A associated protein 18): part of, IEA; ISS

Identifier: GO:0061574
Parent terms: is a protein-containing complex
